Transcription factor: DLX6 (distal-less homeobox 6)
Species: Homo sapiens
Database: ChEA3, Enrichr query co-occurrence library
Content: the 300 genes that most often appear with the factor in gene lists submitted for enrichment analysis

Co-occurring genes (295):
DLX5, DLX1, DLX2, CACNA1A, SIX3, FOXG1, LHX2, GAD1, AURKB, ISL1, GATA3, LPAR1, ONECUT2, SOX11, PAX6, POU3F2, GBX2, OTX1, ID4, PITX2, EN2, NR2F1, MECOM, SLC6A2, ZIC2,
LHX6, ZIC1, SOX9, SOX2, MEIS1, BCL11B, MEIS2, PTP4A3, GAD2, SP8, INSM1, FZD9, OSER1, MSX2, EMX2, EGR2, EN1, PITX1, TAC1, NR2F2, ELAVL2, COL2A1, LMX1B, PPP1R1B, FOXA1,
LGALSL, ZFHX4, SHOX2, DLEC1, FOS, DACH1, FOXP2, MRTFA, PENK, PCDH8, SIX1, TWIST1, FOXC1, OTX2, MAFB, LGALS12, FST, FEZF2, COCH, MEF2C, TFAP2A, MPPED2, NPPC, PXDN, BCL11A,
LHX8, POU4F1, NCOA3, SALL1, IGF2, TBX2, LEF1, LHFPL3, NPRL3, GLI2, BMP7, PCDHA@, SOX1, DLX3, VAX1, NPTX2, CELSR1, CACNA2D3, EGR1, MSX1, FBN2, NRXN3, TBX15, CADPS2, LOXL2,
EBF1, CACNA1G, EBF3, ALX4, TFAP2C, DMRTA2, CRABP1, NOG, LRIG1, SATB2, FOXF2, NPNT, GFRA1, TFAP2B, IGFBP5, ASCL1, PROX1, EOMES, CYP26B1, ZFHX3, KCNMA1, RBFOX1, CYP26A1, ERBB4, BHLHE22,
POU3F3, ALDH1A2, DPYSL2, DLK1, RARB, NELL2, LHX9, NFIA, EMX1, GATA2, ROBO2, CELF4, ECEL1, TINAGL1, TBX3, SOX5, CADM1, NEFL, ESRRG, ATF3, BDNF, HEY1, NFIB, BHLHE40, EGR3,
NR4A2, TBR1, ZIC5, FOXA2, CDH11, SFRP1, MNX1, BARX1, MME, HHAT, RPRM, WNT5A, IRX1, EBF2, CXXC1, IRX5, FOXC2, FOXD1, SOX21, FOXD3, ZIC4, GLI3, RXRG, ANK1, HOXD11,
DYNC1I1, UBA2, KLF5, PCDH7, CDH2, PTGS2, MELTF, KLF4, PDE10A, POLR2D, DDR2, KIF26B, SLC32A1, CHD6, CNTNAP2, NRN1, MYB, WIF1, DPP6, LPL, HOXA10, DLGAP2, EYA2, COL11A1, PCDH17,
PAX3, NLGN1, SLC6A15, FADS1, NTRK2, NGEF, SYT6, ZBTB16, GRIK5, FOXQ1, SOX8, PAEP, SP9, GRIK3, SLIT2, ST8SIA2, CBLN1, RORA, HOOK1, GDNF, NRG1, POU3F1, CDH8, GNG4, SIX2,
NPY, HOXD10, CRMP1, SMPD3, DUSP6, MYCN, SEMA6A, LHX5, CACNA1E, KIF5C, LHX1, PAX9, LMO7, DKK1, BMP2, NPAS2, RUNX1T1, CDX2, MAF, HOXD9, PAX7, ID3, PEG10, CYP1B1, CCN2,
CDH19, KCNK2, NEUROD1, ALX1, GABRB3, HOXB2, NDNF, KIAA1217, ZEB2, DMTF1, MN1, PTPRN2, LMX1A, HAND2, HAPLN1, HOXC13, GATA6, HOOK2, ID2, SOX4, TBX1, EFNA5, KCNAB1, BARHL2, SOX6,
SHANK2, VAT1L, NR2E1, INHBA, HOXC8, PLPPR3, WT1, CACNA2D1, CPAMD8, LMO1, TCF7L2, DPYSL5, PRRX1, UNCX, HOXA5, SLIT1, SHISA2, RSPO2, NRXN1, FOXP1
